Curated Gene Ontology annotations of one organism
Evidence codes: ISS sequence or structural similarity

cytoplasm (cellular component, GO:0005737)
- SRY (Sex-determining region Y protein): located in, ISS

mitochondrial inner membrane (cellular component, GO:0005743)
- MT-CYB (Cytochrome b): located in, ISS

nuclear speck (cellular component, GO:0016607)
- SRY: located in, ISS

nucleus (cellular component, GO:0005634)
- SRY: located in, ISS

Organism: Grampus griseus
